TSC1-TSC2 complex binding
Bos taurus, Gene Ontology annotations

Binding to a TSC1-TSC2 complex.

Identifier: GO:0062078
Synonyms: tuberin sclerosis complex binding; tuberin-hamartin complex binding
Parent terms: is a protein-containing complex binding
Aspect: molecular function
Evidence codes: IBA biological aspect of ancestor; IEA electronic annotation

Genes annotated directly (2):
- TBC1D7 (TBC1 domain family member 7): enables, IBA
- WDR45B (WD repeat domain 45B): enables, IEA
